Organism: Homo sapiens
Source: DisGeNET, curated associations
Class: Disease or Syndrome

Associated genes (9):
- CALCA (calcitonin related polypeptide alpha): score 0.30; CTD; 2 papers
- ESR1 (estrogen receptor 1): score 0.30; CTD; 1 papers
- HTR2A (5-hydroxytryptamine receptor 2A): score 0.30; CTD; 1 papers
- LRP1 (LDL receptor related protein 1): score 0.30; CTD; 1 papers
- TGFBR2 (transforming growth factor beta receptor 2): score 0.30; CTD; 1 papers
- FHL5 (four and a half LIM domains 5): score 0.30; CTD; 1 papers
- PRDM16 (PR/SET domain 16): score 0.30; CTD; 1 papers
- TRPM8 (transient receptor potential cation channel subfamily M member 8): score 0.30; CTD; 1 papers
- SUGCT (succinyl-CoA:glutarate-CoA transferase): score 0.30; CTD; 1 papers

Disease: Abdominal Migraine
UMLS: C0270858
